Phenotype: ventral trunk epidermis primordium
Species: Drosophila melanogaster
Database: FlyBase phenotype annotations (phenotypic class, or the anatomical structure affected)
Description: Primordium of the ventral trunk epidermis of the late extended germ band and dorsal closure embryo that will give rise to the embryonic ventral trunk epidermis.
Identifier: FBbt:00016007
Synonyms: P1 VenEp
Parent terms: is a developing embryonic structure; is a primordium; is a ventral ectoderm derivative; part of late extended germ band embryo; part of dorsal closure embryo

Genes whose perturbation gives this phenotype (1):
- Dronc (Death regulator Nedd2-like caspase): Dronc<51> (embryonic stage 12, rescuable maternal effect) PMID:15572131
